# positive regulation of cilium-dependent cell motility

Organism: Homo sapiens
Source: Harmonizome dataset GO Biological Process Annotations 2025
Set type: biological process
Association: gene-biological process associations from curated gene annotations
Measurement: association by literature curation

Genes (11):
ADAM7 CFAP69 IRGC PGAM4 RNASE10 TAC1 TAC3 TAC4 TACR1 TACR2 TACR3

Link: http://amigo.geneontology.org/amigo/term/GO:2000155
